Organism: Homo sapiens
Source: miEAA, NPInter mature

microRNAs (34):
- hsa-miR-126-3p
- hsa-miR-1290
- hsa-miR-1297
- hsa-miR-135a-3p
- hsa-miR-135b-3p
- hsa-miR-200b-3p
- hsa-miR-200c-3p
- hsa-miR-224-3p
- hsa-miR-26a-2-3p
- hsa-miR-26b-3p
- hsa-miR-3121-3p
- hsa-miR-3138
- hsa-miR-3145-3p
- hsa-miR-3162-5p
- hsa-miR-3163
- hsa-miR-323a-3p
- hsa-miR-369-3p
- hsa-miR-374a-3p
- hsa-miR-374b-3p
- hsa-miR-410-3p
- hsa-miR-429
- hsa-miR-4465
- hsa-miR-498-5p
- hsa-miR-522-3p
- hsa-miR-568
- hsa-miR-578
- hsa-miR-580-3p
- hsa-miR-633
- hsa-miR-636
- hsa-miR-643
- hsa-miR-655-3p
- hsa-miR-656-3p
- hsa-miR-885-3p
- hsa-miR-944

microRNA set: ASPN
